Organism: Homo sapiens
Source: Harmonizome dataset GO Biological Process Annotations
Set type: biological process
Association: gene-biological process associations from curated gene annotations
Measurement: association by literature curation

Genes (39):
PDCD5, EPB41L5, TGFBR1, DAB2, ZEB1, STK16, ANKRD1, XCL1, CX3CR1, TGFB1, HYAL2, WNT2, SOX5, LIMS1, SOX6, WWOX, WNT4, NOX4, CYP11A1, STAR, RUNX1, MAPK7, SMAD7, PDE3A, ARG1,
WNT10A, COL1A1, EDN1, WNT7A, PDE2A, FBN1, SOX9, CLEC3B, COL4A2, WNT5A, MEF2C, SFRP1, SCX, ACVRL1

Gene set: cellular response to transforming growth factor beta stimulus
Any process that results in a change in state or activity of a cell (in terms of movement, secretion, enzyme production, gene expression, etc.) as a result of a transforming growth factor beta stimulus. (Gene Ontology, GO_0071560)
Link: http://amigo.geneontology.org/amigo/term/GO:0071560
